Organism: Drosophila melanogaster
Source: Alliance of Genome Resources disease annotations
Evidence codes: IEA electronic annotation

Associated genes (11):
- htl (heartless): implicated via orthology, IEA based on FGFR1 (Hsa)
- ham (hamlet): implicated via orthology, IEA based on MECOM (Hsa)
- CG7560 (uncharacterized protein): implicated via orthology, IEA based on MTHFR (Hsa)
- Snmp2 (Sensory neuron membrane protein 2): marker via orthology, IEA based on CD36 (Hsa)
- hop (hopscotch): implicated via orthology, IEA based on JAK2 (Hsa)
- Cbl (Cbl proto-oncogene): implicated via orthology, IEA based on CBL (Hsa)
- sens-2 (senseless-2): marker via orthology, IEA based on GFI1B (Hsa)
- Gpxl (Glutathione peroxidase-like): implicated via orthology, IEA based on GPX1 (Hsa)
- btl (breathless): implicated via orthology, IEA based on FGFR1 (Hsa)
- aop (anterior open): implicated via orthology, IEA based on ETV6 (Hsa)
- Snmp1 (Sensory neuron membrane protein 1): marker via orthology, IEA based on CD36 (Hsa)

Further genes annotated to more specific terms (158):
CG14882, Idgf5, Idgf3, CG8563, MRP, RhoGAP1A, Ance-3, GstT2, CG8562, Nf1, Spn28Da, DNAlig4, dap, Jheh2, Akt, Rrp4, Cyp6g2, Cyp6a20, Ccn, Graf, Cyp304a1, CG2915, GstT1, CG17633, robo1,
Myb, Spn55B, Cyp6a18, CG3108, Ranbp21, Spn28B, Cyp6a13, Cyp18a1, Cht10, GATAd, CG4017, Idgf2, Tet, E(z), CG32271, Spn31A, Spn43Aa, Crk, Spn27A, Cyp6a17, vis, E2f1, Hex-C, Cyp6v1, Abl,
Smr, Cyp6a9, Cyp303a1, Spn88Ea, pps, ry, XRCC1, Lnk, Cyp6a14, Cyp6g1, Spn28Db, Myc, CG42264, CG4408, Spn53F, CG18417, SF2, mei-P26, CG8560, Spn38F, CG32379, Cyp305a1, Cyp9b2, dos, Cyp9b1,
Jheh3, Asx, CG10226, CG33159, Bhmt, Pc, SPARC, csw, CG8539, CG3556, Stat92E, Cyp6w1, Acer, Cyp6a19, GstT4, Pvr, Nup358, spok, hth, Cyp6a8, trx, Spn88Eb, Dis3, Calr, Ho,
Hex-A, nec, dpn, robo3, robo2, p53, Hex-t2, N, Cyp9f3, CycD, Ance-5, Idgf1, Med, Ance, Cdc42, tj, Lerp, Jheh1, Mdr65, achi, Spn47C, Ercc1, Mdr49, Cyp9f2, CG6788,
Cyp9c1, Utx, CG10621, Ts, CG9095, Cht7, srp, Cyp6d4, Cyp6a23, cact, Cyp6a16, Mdr50, Xpd, Idgf4, Ance-4, Ance-2, nonA, Ras85D, abs, Sod2, Cyp6d2, Cyp9h1, spo, Spn42Dd, Spn28F,
Cht9, Ku80, spn-B, Idgf6, Nct, nonA-l, sphe, GstT3

Disease: myeloid neoplasm
A bone marrow cancer that is formed of any one of the bone marrow cells belonging to the granulocytic (neutrophil, eosinophil, basophil), monocytic/macrophage, erythroid, megakaryocytic and mast cell lineages.
Identifier: DOID:0070004
Synonyms: myeloid malignancy; myeloid tumor; myeloproliferative disorder; myeloproliferative disorders
Parent terms: is a bone marrow cancer
Child terms with annotated genes: erythroleukemia (1); myeloproliferative neoplasm (17); thrombocytosis (18); myelofibrosis (14); myelodysplastic/myeloproliferative neoplasm (12); chronic myeloid leukemia (79); Leukemoid Reaction (2); multiple myeloma (68)
